JHU011
Homo sapiens, Harmonizome dataset DepMap CRISPR Gene Dependency

Larynx Squamous Cell Carcinoma cell line (Cancer Dependency Map)

Link: https://depmap.org/portal/cell_line/ACH-002249
Set type: cell line
Association: gene-cell line associations by sensitivity of cell line to gene knockdown
Measurement: relative cell proliferation

Genes (870):
C21orf140, DNAJC28, PPDPFL, ADARB1, CRYZL1, ITSN1, ADIPOR1, ZNF347, MS4A1, COL6A2, PEG3, FXYD4, COL6A1, ZNF846, PCDHGA2, IMMP1L, OLIG1, KCNIP4, ERGIC2, IFNA10, MYH4, SMIM21, IFNA5, CWH43, SLC22A10,
KATNBL1, UBE2V2, ZNF555, ZNF736, KCNA2, SLC7A13, SPATC1L, ST3GAL6, DEFB121, C2orf76, COL18A1, ANP32B, H4C8, CLXN, NEK5, MS4A7, RCAN1, SLC25A45, CHRNA7, CMC2, ZNF654, SULT1C2, FAM13A, EN1, CFAP36,
IL36G, ACADSB, ASB7, TMEM9, BTN2A1, LRRC49, TAS2R13, SPIDR, GKAP1, PLEKHA8, KRTAP19-7, HSF2, SDC2, FOLR1, USP20, RLIG1, RNF121, C1S, EYS, PLAAT5, PCBP3, DHCR7, ANXA3, IFT57, TNFAIP3,
ALDH1L2, TTLL7, PCDHGA9, TMEM50B, PLA2G4C, TEX2, PXDNL, TLR6, FAM133A, LBHD1, YIF1A, SORD, GK2, RPS6KB2, CACNG6, FTCD, STAT4, AAR2, C11orf86, ANO1, C6orf47, MSR1, RBAK, PRAME, LRRN4CL,
USF1, TAS2R43, FKBPL, ZNF562, SLC16A4, IL36R, KRT14, KCNJ6, DORIP1, LRFN5, RO60, BSCL2, CASQ2, RNF141, BLTP3B, IFNA16, SLC60A2, ZNF223, HYKK, CCDC185, TMEM60, CPXCR1, PRIMPOL, TESMIN, FGF3,
TOP6BL, FERMT3, GMPR, HSPB3, UGT2B17, CEBPD, EPHA6, HBB, CATSPER3, SPRR4, USP30, ERG, PHTF1, FGF19, LINGO1, ZNF514, GSDMC, STYX, PI3, C5, EDF1, PLA2G5, IRF2, TATDN1, AGER,
NIPSNAP2, PHTF2, TRPC5, ZDHHC15, CCDC160, LARP7, DNAL4, B3GNT5, KLRD1, S100A10, APEH, EVI2A, CDCA7L, NSFL1C, ANKRD23, CXCL9, TSR3, NSUN3, CYRIB, CD9, CAVIN2, PHOSPHO2, RASSF3, ANO6, SGCB,
APOOL, F5, DERA, NUCB2, RAB14, GOLPH3, ORC2, KLB, FAM89B, MAB21L3, MAP4K2, ANXA2, BEX5, CRIP3, COL5A1, ZNF490, ZNF816, SMPX, AP4B1, ENTR1, FHL2, MTTP, TMEM182, YIPF1, TBC1D17,
PRKG1, SFTPA1, ZNF502, LRRC72, KLK1, CCDC63, PCCA, PCDH18, CAPRIN1, SDCBP, MAP3K7, YBEY, RAVER2, TLK1, SMCO3, PNMA2, MPL, ATG2A, PSG8, ARL1, HNRNPH3, GLRA2, LYSMD2, UBXN2B, IL21R,
MAGEC1, ERV3-1, ATXN3L, GAB1, CNRIP1, SNTG1, POFUT2, TOMM7, IKBKG, IL20, SLC22A15, PAIP2, UCHL1, RNF212, PDHA2, PGCKA1, TRDN, FPGT, UGCG, CCDC112, SLC30A6, SMYD1, SLC35C1, S100PBP, MS4A12,
HTR2C, EHBP1L1, COX7B2, SPINK6, CCDC181, GPBP1L1, SPAG9, VPS26A, VGLL3, LIN9, MRGPRX4, RGS13, PIWIL3, TP53BP1, FAM20C, TEX36, B3GNT2, HLCS, C17orf78, PWWP3A, MASP1, PCNT, C21orf58, C4orf17, HIBCH,
MS4A13, PCDH1, KHNYN, PRTFDC1, RAB35, ZNF578, MS4A15, MAP4K4, ZCCHC18, ARHGAP17, COLGALT2, SDC4, CMA1, IFT88, CFAP299, CLGN, NAB1, ABCC12, AUP1, VPS37C, CLEC17A, TCP11L2, CEMIP, ZNF730, SERPINA11,
IFIT1, COXFA4L2, RC3H2, PAPOLA, TNMD, FGFR1OP2, COMMD1, SPAM1, TAGLN3, PCDHA2, HSPA13, IL15, CYP2B6, ZRANB1, SAMD3, KRTAP10-10, DCAF8L2, RGS10, CMAS, GNLY, BTG1, MAPKBP1, ERVFRD-1, TRIM11, RHCG,
SLC16A12, SULT1C3, GPR176, SLC39A11, RBIS, CNIH2, AMPD2, CKAP2L, EMB, PTPN1, DCLK3, GRPEL2, IL18BP, FABP3, DNAJB7, CYLC2, SLC35A2, RASGRP2, SPO11, CTTN, NUGGC, CAMK2D, PLPP1, ZDHHC13, FCGR2B,
CACNG5, TACR1, HENMT1, NT5C3B, NUDT6, ZNF182, CCDC38, ATP6V0E1, PIWIL1, ZNF25, GRIK1, POU3F3, ADCY4, RFX8, MGAT4A, TRAM1L1, CTSW, SDHAF3, LAIR1, MS4A8, ZFP69, LRRC39, FAAH, BPIFC, MGAT4D,
THNSL1, ZBTB3, KLHL7, H2BC14, BBS7, PXK, FAM221B, NACC2, CEP44, MRGPRD, SULT1C4, BBS2, MAPT, ZMYM1, SMPD4, PKIA, RAB8A, FCER1A, NADSYN1, C4BPA, ST8SIA2, ZNF256, BCLAF3, ZNF124, C1orf146,
BBS1, ADAM30, ITGA3, GABRA1, ACE, LIPF, FYB2, PDZD9, LEMD3, SHLD1, SMAD2, TM4SF18, RWDD3, ZNF564, CHST10, CD300LF, TBC1D8B, DYRK2, SBF2, CHI3L2, GLRX2, R3HCC1L, RBM44, SOCS3, EFNB2,
HSD3B1, PPP1R21, CAPNS2, GANC, UBE3D, B4GALT3, SLC2A3, GPBP1, GPSM3, CD63, CCDC146, MAJIN, CCK, DLX3, RNASEL, ZNF808, UBE3A, IL12B, RASSF6, XPO7, KEL, FGF4, MCOLN3, CMTM1, MTHFD2L,
NLRP11, SEC22A, LONRF2, ALOX5, GOLT1B, TRIM17, GABRG1, TSEN15, IFNAR1, GARNL3, ERLN, ZNF91, KCNK16, CCDC87, TBATA, SNX6, ABCD2, EMID1, OTC, STK10, CIMIP2A, MACROD1, STX8, AP5B1, OVOL1,
DIAPH3, KRT75, TERB2, MTMR10, CST8, MREG, MRAP, PCDHGB1, STKLD1, KRT77, NRDC, PSORS1C1, ZBTB8A, SOX4, OLFM1, CDK17, DPF3, POLR1D, ANKDD1A, MKRN2OS, H3C6, FCHO2, AKR1C2, ABRAXAS2, PELI1,
ZNF641, DDX19A, MDH1B, ZNF300, MC2R, HMGN4, RAB5C, CARNS1, NAP1L4, ATP1B2, RAD54L, DAXX, LUM, SLMAP, C8orf58, HAS3, FADD, RAPGEF6, KRTAP19-5, GRK2, C1orf87, ANKRD35, SMURF2, DNAJC19, FAR2,
UNC45A, ALG5, HPD, GPR21, CETN2, MS4A14, CHRM1, PBX3, ASCC1, NIPSNAP3A, AIFM3, ALKBH1, TIGD3, ARID5A, CCDC69, RBM7, UEVLD, CLCA1, NEK1, HOPX, ZNF404, ZNF594, RAB41, GYPA, ARAP2,
SLC25A40, TMEM141, G2E3, NT5DC2, ODR4, CSNK2A2, ZNF74, ZNF180, ZNF320, TGFBRAP1, PPP3R1, PIAS3, ACOT2, RBMS1, CNN1, HAO2, ZNF420, CDC25B, ZNF341, IL38, HLA-DQA2, SLC25A53, CCDC138, FAM216B, ASIP,
RNF167, OOSP2, HLA-DQB1, OTULINL, BRD3, CDC42EP2, HLA-DPA1, AVP, NPHS2, TMC2, IQCB1, PARP8, RIPPLY3, RNF31, B4GALT2, CALR3, DKK4, EHD1, EML3, KMT5C, PELI3, SYCE2, STK32A, GPCPD1, KIAA0753,
COLEC11, SEC14L1, BRMS1, SLC25A14, LAGE3, SELENOW, METRNL, DCAF6, CCP110, KCNK7, RAPGEF5, PSME3IP1, G3BP1, C12orf43, ITGB2, KLRG1, GDI2, VPS50, CCL2, MAP1LC3B2, MYOC, ZNF583, PCDHA7, USP29, SETDB2,
IFNAR2, TPCN2, CLDN2, EGFR, YOD1, PSAP, SLC35D1, KANK4, NRBF2, HAS2, SLC35E1, HLA-B, MAK, MMUT, EPHA3, PTP4A1, CFAP410, FOXN3, COL4A3, PCDHB11, OCIAD1, RNASE6, DEFB118, ATP1B1, FAM217A,
SYCP2L, METTL15, PMM2, ZNF493, RPS6KA4, SCGB1D4, SERPINA6, TSPAN5, PTER, SETD9, SCAMP2, FRMD4B, ABCA4, NAV3, PACS1, SELL, PSMD10, IGSF6, CYFIP1, COX19, OSMR, RWDD2B, IL7, IL1RN, RBFOX1,
ZBTB12, PFDN4, ZMYND15, TAFA2, LCN12, C14orf119, IL1RAPL2, H4C1, MMGT1, KRTAP5-3, KRTAP5-9, LRIF1, CACNG3, DKK3, TNP2, MFAP3, ACAP2, EIF4E1B, ARHGAP6, EDEM2, RBM12B, CXCL1, MTPN, SOX9, ARHGEF25,
DYNC1LI2, GABRA5, MAGEF1, ZNF714, BST2, NECAB2, DIS3L, PDPR, TRMT6, TMPRSS11A, MAP3K11, MARK1, PITPNM3, NSMCE4A, CRIPT, GPR65, TMTC2, SLC38A6, RIMS4, KCNIP3, EXOC2, TMEM45A, OLIG2, RTL5, EGFL7,
AK8, ANKRD28, APLN, GPSM2, CRYBB2, PRKAR2A, CTC1, PTPRCAP, VPS53, CPO, SPATA20, RIGI, RAP1A, GRAMD2B, UGP2, ZNF483, HDLBP, CFAP97, ZSCAN5A, CPA5, THAP5, SLC5A3, ZNF772, TTC9C, CFAP221,
H2BC26, MRPL30, LRRC51, C16orf90, COG2, C10orf105, SNX30, CCNC, ZNF841, JUNB, R3HDM1, MAP2K5, NMS, CARD9, SCGB2A2, TSPAN15, TP63, MTMR7, ZNF2, RCSD1, TM2D1, MCMDC2, LTBP3, SLC22A12, CHP2,
ZNF230, ZNF280B, CCDC51, ANKRD11, PROS1, PC, RNASE2, PPHLN1, TMEM41A, ABCC9, CAPN2, GABRB1, AMY2A, ZNF212, DALRD3, H2AC7, AZGP1, STK39, PCDHGA7, APOL2, GIPC2, USP4, GSTA4, VIPR1, FAIM,
HMMR, CIBAR1, LPCAT2, ENTPD2, DUSP10, RGS2, SYCP1, SLC25A25, EID1, MYH3, GIGYF2, ABCA6, NDUFS4, CMIP, BMAL2, ZSWIM2, UQCR11, KLHL27, SLC49A4, IL2, CCDC97, TIPARP, IL36B, PARP2, PHEX,
RECQL, SPMIP3, TNFSF14, NALF2, RAB4A, PPP5C, NRSN1, SI, GDI1, MUC20, JPH2, UBP1, IER3IP1, DAP, RAB4B, GLT6D1, CNGA3, RRH, TNFSF12, FADS1, YAP1, ATP6V0D2, RSRC1, FOXK1, RRAGC,
PIK3R4, UBE2V1, ZNF823, DENND1C, GKN1, KRTAP10-9, C1D, KCTD9, SLC39A3, ANO4, ZFP36L1, POT1, TEP1, FOXJ3, FAM171B, TAF4B, EIPR1, LCN10, CCR1, ZBTB34
